Disease: neonatal abstinence syndrome
Species: Danio rerio
Database: Alliance of Genome Resources disease annotations
Description: A withdrawal disorder that is characterized by a group of problems that occur in a newborn who was exposed to addictive illegal or prescription drugs while in the mother's womb or postnatally following the discontinuance of drug treatment.
Identifier: DOID:9828
Synonyms: drug withdrawal syndrome in newborn; Neonatal Abstinence Syndromes; Neonatal Passive Addiction; Neonatal Passive Addictions; Neonatal Substance Withdrawal; Neonatal Substance Withdrawals
Parent terms: is a withdrawal disorder; is a syndrome; is a substance-related disorder; is a Infant, Newborn, Diseases
Evidence codes: IEA electronic annotation

Associated genes (8):
- cyp2y3 (cytochrome P450, family 2, subfamily Y, polypeptide 3): implicated via orthology, IEA based on CYP2B6 (Hsa)
- si:zfos-411a11.2 (si:zfos-411a11.2): implicated via orthology, IEA based on CYP2B6 (Hsa)
- oprk1 (opioid receptor, kappa 1): implicated via orthology, IEA based on OPRK1 (Hsa)
- pnocb (prepronociceptin b): implicated via orthology, IEA based on PNOC (Hsa)
- comta (catechol-O-methyltransferase a): implicated via orthology, IEA based on COMT (Hsa)
- pnoca (prepronociceptin a): implicated via orthology, IEA based on PNOC (Hsa)
- comtb (catechol-O-methyltransferase b): implicated via orthology, IEA based on COMT (Hsa)
- oprm1 (opioid receptor, mu 1): implicated via orthology, IEA based on OPRM1 (Hsa)
